regulation of macrophage migration
Rattus norvegicus, Gene Ontology annotations

Any process that modulates the frequency, rate or extent of macrophage migration.

Identifier: GO:1905521
Parent terms: is a regulation of mononuclear cell migration
Regulates: regulates macrophage migration
Child terms with annotated genes: regulation of macrophage chemotaxis (32); regulation of microglial cell migration (8); negative regulation of macrophage migration (12); positive regulation of macrophage migration (29)
Aspect: biological process
Evidence codes: IEA electronic annotation; ISO sequence orthology; ISS sequence or structural similarity

Genes annotated directly (3):
- Cd81 (Cd81 molecule): involved in, ISS; ISO
- Cd9 (CD9 molecule): involved in, IEA; ISO
- Csf1r (colony stimulating factor 1 receptor): involved in, ISS; IEA; ISO

Further genes annotated to more specific terms (43):
- Akirin1 (akirin 1)
- C3ar1 (complement C3a receptor 1)
- C5 (complement C5)
- C5ar1 (complement C5a receptor 1)
- Ccl2 (C-C motif chemokine ligand 2)
- Ccl5 (C-C motif chemokine ligand 5)
- Cd200 (Cd200 molecule)
- Cd200r1 (CD200 receptor 1)
- Cmklr1 (chemerin chemokine-like receptor 1)
- Csf1 (colony stimulating factor 1)
- Cx3cl1 (C-X3-C motif chemokine ligand 1)
- Cx3cr1 (C-X3-C motif chemokine receptor 1)
- Cxcl17 (C-X-C motif chemokine ligand 17)
- Cyp19a1 (cytochrome P450, family 19, subfamily a, polypeptide 1)
- Ddt (D-dopachrome tautomerase)
- Emilin1 (elastin microfibril interfacer 1)
- Il34 (interleukin 34)
- Mapk1 (mitogen activated protein kinase 1)
- Mapk3 (mitogen activated protein kinase 3)
- Mdk (midkine)
- Mif (macrophage migration inhibitory factor)
- Mir128-1 (microRNA 128-1)
- Mir128-2 (microRNA 128-2)
- Mmp14 (matrix metallopeptidase 14)
- Mst1 (macrophage stimulating 1)
- Mstn (myostatin)
- Mtus1 (microtubule associated scaffold protein 1)
- P2rx4 (purinergic receptor P2X 4)
- P2ry12 (purinergic receptor P2Y12)
- Ptger2 (prostaglandin E receptor 2)
- Ptk2 (protein tyrosine kinase 2)
- Ptk2b (protein tyrosine kinase 2 beta)
- Ptprj (protein tyrosine phosphatase, receptor type, J)
- Rarres2 (retinoic acid receptor responder 2)
- Rtn4 (reticulon 4)
- Slamf1 (signaling lymphocytic activation molecule family member 1)
- Slamf8 (SLAM family member 8)
- Stap1 (signal transducing adaptor family member 1)
- Thbs1 (thrombospondin 1)
- Tnfsf18 (TNF superfamily member 18)
- Trem1 (triggering receptor expressed on myeloid cells 1)
- Trem2 (triggering receptor expressed on myeloid cells 2)
- Trpv4 (transient receptor potential cation channel, subfamily V, member 4)
